GAD Gene-Disease Associations
Organism: Homo sapiens
Source: Harmonizome
Gene-disease associations curated from genetic association studies

adult adhd ; attention deficit hyperactivity disorder: ASTN2, CDH13, CTNNA2, KALRN
  disease cluster belonging to disease group psych (Genetic Association Database)
human spermatogenesis impairment: TSSK2
  disease cluster belonging to disease group reproduction (Genetic Association Database)
manic depressive disorders: TH
  disease cluster belonging to disease group psych (Genetic Association Database)
hepatitis c; hepatitis b: HLA-A, HLA-B, HLA-C
  disease cluster belonging to disease group infection (Genetic Association Database)
anxiety traits: SLC6A4
  disease cluster belonging to disease group psych (Genetic Association Database)
amenorrhea: FSHR
multisomatoform disorder: COMT
  disease cluster belonging to disease group unknown (Genetic Association Database)
hyper-ige syndrome. severe eczema. atopy: IL4R
  disease cluster belonging to disease group immune (Genetic Association Database)
glomerulonephritis, hepatitis b virus-associated: HLA-DQB1, HLA-DRB1
  disease cluster belonging to disease group immune (Genetic Association Database)
acidosis: ACE
  Abnormal acid accumulation or depletion of base. (Human Phenotype Ontology, HP_0001941)
human longevity: FOXO1, IGF1R, IRS1, PIK3CB
  disease cluster belonging to disease group aging (Genetic Association Database)
cardiovascular diseases; memory disorders: CETP
  disease cluster belonging to disease group cardiovascular (Genetic Association Database)
chromosome breakage: XRCC1, XRCC3
  A type of chromosomal aberration characterized by an increased susceptibility to chromosomal breakage induced by treatment of cultured lymphocytes with agents such as chemical mutagens, irradiation, and alkylating agents. (Human Phenotype Ontology, HP_0003220)
complication, cardiovascular pregnancy; pregnancy complications, cardiovascular; pregnancy complications, hematologic; thromboembolism: F5
  disease cluster belonging to disease group cardiovascular (Genetic Association Database)
hypercholesterolemia; hypertension: CETP
  disease cluster belonging to disease group cardiovascular (Genetic Association Database)
cadaver; kidney diseases; postoperative complications: ACE
  disease cluster belonging to disease group unknown (Genetic Association Database)
bipolar disorder; unipolar disorder: HTR2A, SLC6A4
  disease cluster belonging to disease group psych (Genetic Association Database)
tuberculosis; leprosy, tuberculoid: HSPA1A
  disease cluster belonging to disease group infection (Genetic Association Database)
choroidal neovascularization; geographic atrophy; macular degeneration: HTRA1
  disease cluster belonging to disease group vision (Genetic Association Database)
antisocial behavior conduct disorder: DRD4
  disease cluster belonging to disease group psych (Genetic Association Database)
intrauterine growth restriction: APC, FLT1, IGF1, IGF1R, PIGF
  An abnormal restriction of fetal growth with fetal weight below the tenth percentile for gestational age. (Human Phenotype Ontology, HP_0001511)
anger and forgiveness traits: COMT, DRD4
  disease cluster belonging to disease group psych (Genetic Association Database)
hypertension ; metabolic syndrome: ADIPOQ
  disease cluster belonging to disease group cardiovascular (Genetic Association Database)
affective illness: APAF1
  disease cluster belonging to disease group unknown (Genetic Association Database)
graft vs host disease; lichen planus, oral: IL18
  disease cluster belonging to disease group immune (Genetic Association Database)
type i-a (tyrosinase-negative) oculocutaneous albinism: TYR
  disease cluster belonging to disease group other (Genetic Association Database)
total serum ige: IL10, IL13, IL4R
  disease cluster belonging to disease group immune (Genetic Association Database)
gaucher disease: ACE, GBA1, IL6, NTRK3
  A sphingolipidosis characterized by deficiency of the enzyme glucocerebrosidase which results in the accumulation of harmful quantities of the glycolipid glucocerebroside throughout the body, especially within the bone marrow, spleen and liver. (Human Disease Ontology, DOID_1926)
fragile x syndrome; periodontitis: FMR1, AFF2
  disease cluster belonging to disease group developmental (Genetic Association Database)
churg-strauss syndrome: HLA-A, HLA-B, HLA-DRB1, HLA-DRB3, HLA-DRB4
  A vasculitits that is systemic vasculitis realized as blood vessel inflammation and has_symptom asthma along with hay fever, rash and gastrointestinal bleeding. (Human Disease Ontology, DOID_3049)
